Organism: Danio rerio
Source: Alliance of Genome Resources disease annotations
Evidence codes: IEA electronic annotation

Associated genes (1):
- dusp6 (dual specificity phosphatase 6): implicated via orthology, IEA based on DUSP6 (Hsa)

Disease: hypogonadotropic hypogonadism 19 with or without anosmia
A hypogonadotropic hypogonadism that has material basis in heterozygous mutation in the DUSP6 gene on chromosome 12q22, sometimes in association with mutations in other genes.
Identifier: DOID:0090090
Synonyms: DUSP6-related condition; HH19
Parent terms: is a autosomal dominant disease; is a hypogonadotropic hypogonadism; is a Olfaction Disorders
